hsa-miR-4280
Homo sapiens, Harmonizome dataset TargetScan Predicted Conserved microRNA Targets

Link: http://www.targetscan.org/cgi-bin/targetscan/vert_70/targetscan.cgi?mirg=hsa-miR-4280
Set type: microRNA
Association: target gene-microRNA associations predicted using conserved miRNA seed sequences
Measurement: association by computational motif search

Genes (164):
RHOBTB3, FLRT2, SLC37A3, RAB12, CUL5, SCAF8, APBB2, TWF1, RERE, PFKM, ELOA, CDK4, LPAR1, SNX18, SORT1, SPAG9, FBXO21, MEX3C, LARS1, GRIA1, ANXA4, SOBP, ADGRB3, KSR2, KLF2,
ESRRG, LRRTM3, KDM5C, APP, EIF5, POU2AF1, GTF2A2, JPH3, PMF1, ZMYND8, NALF2, ZDHHC21, OLA1, ERCC4, CDK17, PPP1CB, OPCML, TMEM200B, HECW1, DAZAP2, RAPGEF5, FRAT1, ATP1B1, LRRTM4, CTNNA1,
RARG, MIDEAS, KRAS, UNKL, FMNL2, PPARGC1B, PRG4, BACH1, DDR1, SMURF1, ELL, TLNRD1, TOMM20, DNAAF9, FUNDC2, DCAF12, YWHAZ, DOCK7, RLF, TNFRSF1A, MAP3K11, ADAMTS3, SCARB2, NEDD4L, KDM6A,
PXN, PTGES3, RPS6KA6, ATF7IP, RAD23B, SNX12, RBM47, NOL4L, PCGF5, C8orf44-SGK3, SGK3, UTY, RHEB, NGFR, ADAR, DCUN1D4, KAT7, RBSN, SIK2, BRAP, ITGAV, FAM222B, MAP4K4, H3-3B, PTPN23,
FNDC3A, PDE4D, INPP5F, PDK4, KPNA6, PHF14, SLC49A4, C9orf72, MAP3K2, CUX1, RIMKLB, BMPR2, MBD6, PKN2, ELL2, AEBP2, VEZF1, EGLN1, PCDH18, ZNF217, NUFIP2, LIMK2, NEBL, GATAD2A, ZBTB41,
CERT1, SNX19, IRF1, LRRK1, HSPE1-MOB4, SMG1, MOB4, ZBTB7A, ETV1, WNT7B, ZNF592, NFIB, AKT1S1, ZBTB10, STAM, INSR, BNC2, SLC7A1, PPARGC1A, ACVR2B, TOM1L2, BBX, ITGB8, CAPN6, PARD6B,
ERG, CACUL1, NR3C1, USP46, TFRC, BACH2, ABCD1, KDM7A, TNPO1, ANKFY1, TEAD1, AMMECR1L, IPMK, ZNF516
